Merphalan BOSS
Homo sapiens, Enrichr library DSigDB

Set type: genes related to a drug: targets, kinase assay hits, perturbation signatures and literature links
Resource: http://tanlab.ucdenver.edu/DSigDB/DSigDBv1.0/

Genes (36):
- CBX1 (chromobox 1)
- ALDH1A1 (aldehyde dehydrogenase 1 family member A1)
- SLC7A5 (solute carrier family 7 member 5)
- IL6 (interleukin 6)
- EFS (embryonal Fyn-associated substrate)
- MYOM2 (myomesin 2)
- ALB (albumin)
- TAS2R62P (taste 2 receptor member 62, pseudogene)
- MAPT (microtubule associated protein tau)
- CYREN (cell cycle regulator of NHEJ)
- PARP2 (poly(ADP-ribose) polymerase 2)
- ELF3 (E74 like ETS transcription factor 3)
- LDHA (lactate dehydrogenase A)
- VEGFA (vascular endothelial growth factor A)
- CHEK1 (checkpoint kinase 1)
- YWHAG (tyrosine 3-monooxygenase/tryptophan 5-monooxygenase activation protein gamma)
- FXYD5 (FXYD domain containing ion transport regulator 5)
- KDM4E (lysine demethylase 4E)
- USO1 (USO1 vesicle transport factor)
- HBB (hemoglobin subunit beta)
- RAB8A (RAB8A, member RAS oncogene family)
- PR@
- TTR (transthyretin)
- SDC1 (syndecan 1)
- CASP3 (caspase 3)
- EHMT2 (euchromatic histone lysine methyltransferase 2)
- CD34 (CD34 molecule)
- TDP1 (tyrosyl-DNA phosphodiesterase 1)
- RHO (rhodopsin)
- BCL2 (BCL2 apoptosis regulator)
- CDT1 (chromatin licensing and DNA replication factor 1)
- TNF (tumor necrosis factor)
- STAT3 (signal transducer and activator of transcription 3)
- MCL1 (MCL1 apoptosis regulator, BCL2 family member)
- TP53 (tumor protein p53)
- CSF3 (colony stimulating factor 3)
